# GGCGGCG

Organism: Homo sapiens
Source: miEAA, miRBase Seed family mature

microRNAs (2):
- hsa-miR-10400-5p
- hsa-miR-4467
